Organism: Homo sapiens
Source: Enrichr library Rummagene signatures
Set type: gene sets mined from supplementary tables of open-access papers
Resource: https://rummagene.com/

Labelled down (39):
AKAP9 ASPN BNIP3L CAPZA2 COL1A1 COL3A1 COL6A2 COPE DDX41 DICER1 H1-10 HDDC2 HNRNPH2 KRT7 LOXL1 LSM14A LTBP3 MARCKS MED16 MGP MSMB NDFIP1 NDUFS8 NMRK1 PFN1
PKM PSCA PSMC6 RBM3 SLC34A2 SMC1A SPARC SPINT1 SUN1 UBA1 UBQLN2 YWHAE ZDHHC11 ZDHHC11B

Gene list: PMC2670830-1755-8794-2-14.nxml--A Name Of Down-Regulated Genes
Study: PMC2670830
